Leukoencephalopathy cerebral calcifications and cysts
Homo sapiens, Enrichr library Rare Diseases AutoRIF ARCHS4 Predictions

Set type: genes associated with a disease
Resource: https://amp.pharm.mssm.edu/geneshot/

Genes (200):
HEXB CD4 MYO9B NEURL4 LGALS9 ALYREF ISY1-RAB43 RTEL1 TOR4A SMARCD2 ARAP1 KLF16 CTSZ MAP3K11 ZMYND15 SIGLEC1 ANAPC2 TICAM1 TMEM250 MAN2B1 FBRS ENG RAB35 RNASE1 ARHGAP31
MAFG AKT1S1 TMEM51 ELF4 CALR ACP5 EIF3B CHMP4B RPN1 SMG5 TRIM25 CYBA LGMN AMDHD2 BLTP2 DIAPH1 DDX54 LILRB4 BCL3 PLEKHM2 ANXA11 TNFRSF1B POLD1 CLCN7 U2AF2
GATAD2A PGD RAPGEF1 STAB1 MVP TGFB1 HDAC1 UNC93B1 HIRA DCAF15 VARS1 GAA PPP6R1 SLC43A3 EIF4G1 EHD1 TAOK2 FCGRT C1QC OGFR CAPN15 CYFIP1 SLC15A3 EHD4 EFHD2
CTSB VAC14 HNRNPL IFI30 WDR81 PLAUR CEBPB DNM2 CTSA PRRC2A LRRC59 CD163 CAPG PSAP TNIP1 C1QA DPP9 WDR1 CREG1 INF2 LAMP1 FLII RELB CD14 GNAI2
CDC5L DOT1L MCM2 RCC1 SEPTIN9 METRNL GAK SQOR VSIG4 FERMT3 SUPT6H TCIRG1 NOP14 AP5Z1 CCDC71 RAB20 USF1 GRN CTSD NUCB1 PPIF TMBIM1 SH3BP1 SZRD1 RAB5C
PTBP1 CNOT1 ACP2 PLXND1 NOP9 VASP DHX37 IRAK1 SRC STXBP2 KCNN4 TRIP10 ABCC1 MGAT1 PCNX3 ABCD1 ARHGEF2 XAB2 TRIM28 PNPLA6 CTSH SPHK1 NFKB2 FLVCR2 ADAM15
RAB7B TTC7A GANAB FCGR2A RPS6KA1 MYBBP1A UPF1 ICAM1 PHRF1 PLEKHO2 REXO1 ADRM1 ATAD3A GCN1 ETF1 EMILIN2 ELL MOGS NRROS SDF4 SBNO2 AP1B1 INCENP FBXW5 TACC3
NUP205 PIM3 PLCB3 TOM1 PES1 LAP3 INTS1 ZDHHC5 RPS6KA4 PRPF19 SART1 DDB1 CLUH MTA2 PIEZO1 RCC2 APH1A TKT NINJ1 NUP210 MAPKAPK2 RPTOR SLC4A2 PSMD3 CMKLR1
